Organism: Sus scrofa
Source: Gene Ontology annotations
Aspect: biological process
Evidence codes: IBA biological aspect of ancestor; IEA electronic annotation; ISS sequence or structural similarity

Genes annotated directly (2):
- SPAST (spastin): involved in, IEA; ISS
- GAS2L1 (growth arrest specific 2 like 1): involved in, ISS; IBA

Genes annotated directly: involved in, IBA; IEA (4):
GAS2L2, TPPP, NCKAP5L, TPPP3

Genes annotated directly: involved in, IEA (8):
- CAPN6 (calpain 6)
- CCDC66 (coiled-coil domain containing 66)
- CDK5RAP2 (CDK5 regulatory subunit associated protein 2)
- KIF20A (kinesin family member 20A)
- MAP1S (microtubule associated protein 1S)
- MARK4 (microtubule affinity regulating kinase 4)
- NUMA1 (nuclear mitotic apparatus protein 1)
- PLK1 (polo like kinase 1)

Genes annotated directly: involved in, IBA (7):
CCSER2, MTCL1, NAV1, NCKAP5, TPPP2, TRIM46, TTLL6

Further genes annotated to more specific terms (76):
CFAP91 DNAH1 PIERCE2 CCDC39 DNAH2 BBOF1 DNAAF19 TTLL1 DNAI4 FOXJ1 CCDC146 DNAAF4 ODAD2 ODAD4 CFAP43 DNAH17 DNAH12 DNAH7 DNAH3 DRC9 DNAAF6 TBC1D21 DRC1 DNAAF5 HOATZ
LRGUK TPGS1 CFAP20 RSPH6A SPAG17 STK36 DAW1 DRC7 RSPH9 RSPH4A DCLK2 ZMYND12 CFAP157 CPLANE2 DNAAF1 CFAP46 LRRC61 SPAG16 DNAI3 LRRC23 CFAP58 CCDC13 MNS1 MEIG1 CFAP65
DNAI2 DNAAF2 JHY CFAP206 IFT56 CFAP44 TTLL5 RP1 DNAAF11 DNAJB13 ZMYND10 DRC2 ODAD1 CCDC40 CFAP97D1 DRC4 DNAAF3 SPACA9 DNAI1 PIERCE1 SPEF2 CEP131 TTLL3 ODAD3 DCX
TTLL8

GO term: microtubule bundle formation
A process that results in a parallel arrangement of microtubules.
Identifier: GO:0001578
Synonyms: microtubule bundling
Parent terms: is a microtubule cytoskeleton organization
Child terms with annotated genes: axoneme assembly (76)
